Disease: primary cutaneous T-cell non-Hodgkin lymphoma
Species: Homo sapiens
Database: Alliance of Genome Resources disease annotations
Description: A peripheral T-cell lymphoma that has material basis in a mutation of T cells.
Identifier: DOID:0060061
Synonyms: cutaneous T-cell lymphoma; cutaneous T-cell lymphomas; granulomatous slack skin
Parent terms: is a peripheral T-cell lymphoma
Child terms with annotated genes: subcutaneous panniculitis-like T-cell lymphoma (1); Sezary's disease (1); mycosis fungoides (4)
Evidence codes: IAGP association of genotype and phenotype; IEP expression pattern

Associated genes (7):
- CDKN2A (cyclin dependent kinase inhibitor 2A): implicated, IAGP PMID:20118908
- CCL26 (C-C motif chemokine ligand 26): marker, IEP PMID:20505746
- CDKN2B (cyclin dependent kinase inhibitor 2B): implicated, IAGP PMID:20118908
- CCR6 (C-C motif chemokine receptor 6): marker, IEP PMID:22048239
- IL4 (interleukin 4): marker, IEP PMID:7963654
- CCL20 (C-C motif chemokine ligand 20): marker, IEP PMID:22048239
- IL18 (interleukin 18): marker, IEP PMID:16428475

Further genes annotated to more specific terms (6):
- HAVCR2 (hepatitis A virus cellular receptor 2)
- CLU (clusterin)
- HIF1A (hypoxia inducible factor 1 subunit alpha)
- SOD2 (superoxide dismutase 2)
- HLA-DQB1 (major histocompatibility complex, class II, DQ beta 1)
- STAT4 (signal transducer and activator of transcription 4)
